Organism: Mus musculus
Source: miEAA, miRWalk GO mature

microRNAs (9):
mmu-miR-124-3p mmu-miR-136-5p mmu-miR-148a-3p mmu-miR-17-5p mmu-miR-29a-3p mmu-miR-29b-3p mmu-miR-324-3p mmu-miR-541-5p mmu-miR-7b-5p

microRNA set: GO0010424 dna methylation on cytosine within a cg sequence
